GO term: inositol trisphosphate phosphatase activity
Species: Sus scrofa
Database: Gene Ontology annotations
Description: Catalysis of the reaction: myo-inositol trisphosphate + H2O = myo-inositol bisphosphate + phosphate.
Identifier: GO:0046030
Synonyms: IP(3) phosphatase activity; IP3 phosphatase activity
Parent terms: is a inositol phosphate phosphatase activity
Child terms with annotated genes: inositol-polyphosphate 5-phosphatase activity (10)
Aspect: molecular function
Evidence codes: IBA biological aspect of ancestor; IEA electronic annotation

Genes annotated directly (2):
- INPP5J (inositol polyphosphate-5-phosphatase J): enables, IBA
- MINPP1 (multiple inositol-polyphosphate phosphatase 1): enables, IEA

Further genes annotated to more specific terms (9):
INPP5A INPP5B INPP5D INPP5E INPP5K INPPL1 OCRL SYNJ1 SYNJ2
